Organism: Candida parapsilosis CDC317
Source: Gene Ontology annotations
Aspect: biological process
Evidence codes: IEA electronic annotation

Genes annotated directly: acts upstream of or within, IEA (5):
- CDC55 (protein phosphatase 2A regulatory subunit)
- TPD3 (protein phosphatase 2A structural subunit)
- CPAR2_703120 (uncharacterized protein)
- RTS1 (protein phosphatase 2A regulatory subunit)
- BUB2 (Bub2p)

GO term: negative regulation of septation initiation signaling
Any process that stops, prevents, or reduces the frequency, rate or extent of septation initiation signaling.
Identifier: GO:0031030
Synonyms: down regulation of septation initiation signaling; down-regulation of septation initiation signaling; downregulation of septation initiation signaling; negative regulation of septation initiation network; negative regulation of septation initiation signalling
Parent terms: is a regulation of septation initiation signaling; is a negative regulation of small GTPase mediated signal transduction
Regulates: negatively regulates septation initiation signaling
